GO term: glycerol-3-phosphate transmembrane transporter activity
Species: Escherichia coli K-12
Database: Gene Ontology annotations
Description: Enables the transfer of glycerol-3-phosphate from one side of a membrane to the other. Glycerol-3-phosphate is a phosphoric monoester of glycerol.
Identifier: GO:0015169
Parent terms: is a organophosphate ester transmembrane transporter activity; is a carbohydrate derivative transmembrane transporter activity
Child terms with annotated genes: ABC-type glycerol-3-phosphate transporter activity (1)
Aspect: molecular function
Evidence codes: IBA biological aspect of ancestor; IDA direct assay; IEA electronic annotation; IMP mutant phenotype

Genes annotated directly (4):
- ugpE (sn-glycerol 3-phosphate ABC transporter membrane subunit UgpE): enables, IDA PMID:8282692; IBA
- glpT (sn-glycerol 3-phosphate:phosphate antiporter): enables, IEA
- ugpC (sn-glycerol 3-phosphate ABC transporter ATP binding subunit): enables, IDA PMID:2842304
- ugpA (sn-glycerol 3-phosphate ABC transporter membrane subunit UgpA): enables, IDA PMID:2842304; IMP PMID:6281238; IBA
